primordial germ cell of dorsal mesentery
Mus musculus, Alliance of Genome Resources curated wild-type expression

Identifier: EMAPA:36703
Parent terms: is a primordial germ cell; part of hindgut dorsal mesentery
Aspect: anatomical structure

Genes expressed here (8):
- Kit (Kit proto-oncogene receptor tyrosine kinase): (TS15, RNA in situ) PMID:1713863; (TS17, RNA in situ) PMID:1713863
- Ddx4 (DEAD box helicase 4): (TS17, immunohistochemistry) PMID:26834021
- Dppa3 (developmental pluripotency-associated 3): (TS15, immunohistochemistry) PMID:11900980
- Fut4 (fucosyltransferase 4): (TS18, immunohistochemistry) PMID:12204275; (TS16, immunohistochemistry) PMID:12204275
- Hsp90aa1 (heat shock protein 90, alpha (cytosolic), class A member 1): (TS17, immunohistochemistry) PMID:12136260
- Prdm1 (PR domain containing 1, with ZNF domain): (TS16, immunohistochemistry) PMID:12204275; (TS14, immunohistochemistry) PMID:12204275; 2 more
- Sycp3 (synaptonemal complex protein 3): (TS17, immunohistochemistry) PMID:26834021
- Pou5f1 (POU domain, class 5, transcription factor 1): (TS17, immunohistochemistry) PMID:30390611; (TS16, immunohistochemistry) PMID:35772791
